Organism: Dictyostelium discoideum
Source: Gene Ontology annotations
Aspect: biological process
Evidence codes: IBA biological aspect of ancestor; IEA electronic annotation; ISS sequence or structural similarity

Genes annotated directly (3):
- pex13 (SH3 domain-containing protein): acts upstream of or within, ISS | involved in, IEA; IBA
- pex14 (peroxin 14): involved in, IEA; IBA
- pex5 (peroxin 5): involved in, IBA

GO term: protein import into peroxisome matrix, docking
The process in which a complex formed of a peroxisome targeting sequence (PTS) receptor bound to a PTS-bearing protein docks with translocation machinery in the peroxisomal membrane.
Identifier: GO:0016560
Synonyms: peroxisome matrix protein import, docking; protein docking during peroxisome matrix protein import; protein docking during protein import into peroxisome matrix; protein docking during protein transport into peroxisome matrix; protein transport into peroxisome matrix, docking
Parent terms: is a intracellular protein localization; part of protein import into peroxisome matrix
